Gene set: T-Cell And Nk-Cell Neoplasm
Species: Homo sapiens
Database: Harmonizome dataset DisGeNET Gene-Disease Associations
Link: https://www.disgenet.org/browser/0/1/0/C1336554
Set type: disease
Association: gene-disease associations curated from genetic association studies
Measurement: genetic association by data aggregation from genome-wide association and other genetic association studies

Genes (7):
TNFRSF8, PCNA, DLL1, ALK, YY1, TET2, PSMB6
